CAMTA1 (calmodulin binding transcription activator 1)
Homo sapiens, ChEA3 tissue library, all tissues

Content: genes co-expressed with the factor in samples of this tissue

Co-expressed genes (300):
BEX3, NCAM1, MAPT, MAP2, SCN3B, GNAO1, COX7A2, SEPTIN3, GAP43, DNM3, SNAP91, SYT1, DCLK1, SV2A, SYT11, ELAVL3, PBX1, RAB6B, COXFA4, ATCAY, RBX1, ATP5MJ, OLFM1, CTNND2, PAK3,
SCN2A, STMN2, KIF5C, SLC22A17, BASP1, SRCIN1, CTNNA2, MAP6, NRXN2, RAB3C, CADM2, SLC12A5, TTLL7, RIMS3, DIRAS2, APLP1, JPH4, CAMK2N1, PRRT2, CELF5, SRGAP3, KIF3C, SRRM3, SEZ6L2, KIF3A,
FRRS1L, BEX2, BRSK2, KCNQ2, GRIN2A, ELAVL4, SULT4A1, NDRG4, TMOD2, CELF4, KIF1A, FAM131B, DPP6, CACNB4, NSG2, CLIP3, GPM6A, DNAJC6, RP3-403A15.5, NMNAT2, STXBP1, MAPK8IP2, SYP, BEX5, SYN1,
PGM2L1, KIF5A, RBFOX1, BSN, CCDC184, SRRM4, UQCR10, CALM1, CACNG7, CADM3, ANKS1B, RUFY3, CDK5R1, SGIP1, LSAMP, KIF1B, BEX4, FUT9, NTRK3, GNAZ, PNMA8A, KCNA2, RAB3A, NRXN1, ENO2,
NAPB, STOX2, UBE2QL1, SRP14, SCAMP5, BEX1, PET100, MAP1B, TUBA1A, GRIN2B, ATP5MK, ZNF428, PAK5, B3GAT1, DOCK3, WASF3, PCLO, ATP9A, MAP1A, LMO4, SCN8A, RTN1, VSNL1, COX7C, ATP1A3,
ST8SIA3, CHL1, SSBP3, PIANP, KIAA0408, TMA7, NOVA1, NDUFB4, TCEAL2, TAGLN3, ANK2, SLC8A2, NDUFS5, RUNDC3A, SYN2, TMEM130, CHN1, NYAP1, TCEAL5, STMN4, SNAP25, UQCRB, AKAP6, SV2B, ANK3,
SELENOW, ARL3, PTPN5, FAXC, ATP1B2, DOK6, CAMK2B, ABI2, EPB41L1, VAMP2, MTURN, STX1B, CSRNP3, MAPK8IP1, PREPL, PPP2R2B, AMPH, APBA1, CLASP2, XKR4, FGF9, GABRG2, DNM1, BRSK1, DYNLRB1,
ATP8A2, ERC2, GNG3, TMEM59L, DISP2, MGAT4C, SCN2B, HPCAL4, CLVS2, NTM, UQCRQ, NACAD, GABRA1, MYT1L, TUBB2A, CELF3, FAIM2, ATP5PF, DLGAP1, GTF2IP1, HTR2A, SYNGR1, CNKSR2, MAST1, TMEM151B,
RP4-613B23.5, AJAP1, TIMM8B, CACNA1E, PPP2R2C, TAFA5, MRPS33, ARNT2, CALY, NDUFC1, KCNC1, ELOB, NCALD, UNC13A, CCK, CREG2, FZD3, RBFOX3, ACSL6, ATP2B2, INA, C14orf132, SAMD14, PNMA2, KALRN,
PDZD4, COX7B, ARHGEF9, PKIA, CRMP1, SNRPF, TUBB4A, ZIC1, NSG1, SCD5, ELAVL2, SLIRP, PSD2, GDI1, CPEB3, LANCL3, KCNJ9, PALM, KIF21A, DOC2B, SLC4A8, NDN, DPYSL4, ANAPC11, NDUFA6,
PRKAR1B, RP5-1187M17.10, CASD1, SLITRK5, UCHL1, OST4, ADAM23, DLG2, LONRF2, RTN4, FEZ1, CPLX2, OPCML, TPPP, JPH3, CDK5R2, NAP1L2, FBLL1, YWHAH, NDUFA12, ADAM22, GNAL, TMSB10, TUBB2B, TMEM178B,
RSF1, ASIC2, PEX5L, GABBR2, APBB1, GALNT17, IDS, GRIA2, CHD5, SYNPR, TMEM258, DPYSL5, CEND1, GET1, ZCCHC17, KLC1, GPC2, MICU3, TTC9B, NRXN3, SBK1, MRPL33, CA11, NDUFB1, RPH3A
